microRNA set: NONHSAG040776
Species: Homo sapiens
Database: miEAA, NPInter mature

microRNAs (1):
- hsa-miR-744-3p
